Organism: Mus musculus
Source: miEAA, miRTarBase mature

microRNAs (11):
mmu-miR-1264-3p, mmu-miR-136-5p, mmu-miR-149-5p, mmu-miR-1896, mmu-miR-1958, mmu-miR-19a-3p, mmu-miR-19b-3p, mmu-miR-216b-5p, mmu-miR-3071-5p, mmu-miR-758-3p, mmu-miR-9-5p

microRNA set: Nhsl1
